rRNA 3'-end processing
Homo sapiens, Harmonizome dataset GO Biological Process Annotations 2025

Any process involved in forming the mature 3' end of an rRNA molecule. (Gene Ontology, GO_0031125)

Link: http://amigo.geneontology.org/amigo/term/GO:0031125
Set type: biological process
Association: gene-biological process associations from curated gene annotations
Measurement: association by literature curation

Genes (10):
EXOSC2, EXOSC9, EXOSC8, REXO1, REXO5, EXOSC3, ERI1, EXOSC10, RPS21, EXOSC7
